Organism: Homo sapiens
Source: Alliance of Genome Resources disease annotations
Evidence codes: IEP expression pattern; IMP mutant phenotype

Associated genes (3):
- CCR2 (C-C motif chemokine receptor 2): marker, IEP PMID:20582977
- KRAS (KRas proto-oncogene, GTPase): implicated, IMP PMID:23564351
- PDGFRA (platelet derived growth factor receptor alpha): implicated, IMP PMID:22348015

Disease: myeloid sarcoma
An extramedullary tumor of immature MYELOID CELLS or MYELOBLASTS. Granulocytic sarcoma usually occurs with or follows the onset of ACUTE MYELOID LEUKEMIA.
Identifier: DOID:8683
Synonyms: Chloroma; chloromas; Extramedullary Myeloid Cell Tumor; extramedullary myeloid tumor; Granulocytic Sarcoma; Granulocytic Sarcomas
Parent terms: is a sarcoma; is a hematologic cancer; is a myeloid leukemia
